Organism: Homo sapiens
Source: DGIdb

Targets (57):
- TNK2 (tyrosine kinase non receptor 2): DTC
- TAOK1 (TAO kinase 1): DTC
- MAP4K5 (mitogen-activated protein kinase kinase kinase kinase 5): DTC
- BLK (BLK proto-oncogene, Src family tyrosine kinase): DTC
- ALK (ALK receptor tyrosine kinase): inhibitor; CIViC, ChEMBL, DTC, JAX-CKB, TTD
- LYN (LYN proto-oncogene, Src family tyrosine kinase): DTC
- MAP4K2 (mitogen-activated protein kinase kinase kinase kinase 2): DTC
- CDK7 (cyclin dependent kinase 7): DTC
- KIT (KIT proto-oncogene, receptor tyrosine kinase): DTC
- SRC (SRC proto-oncogene, non-receptor tyrosine kinase): DTC
- HIPK2 (homeodomain interacting protein kinase 2): DTC
- ABL1 (ABL proto-oncogene 1, non-receptor tyrosine kinase): DTC
- BTK (Bruton tyrosine kinase): DTC
- GRK5 (G protein-coupled receptor kinase 5): DTC
- FLT3 (fms related receptor tyrosine kinase 3): DTC
- PTK2 (protein tyrosine kinase 2): DTC
- CLK4 (CDC like kinase 4): DTC
- JAK2 (Janus kinase 2): DTC
- PKN2 (protein kinase N2): DTC
- FLT4 (fms related receptor tyrosine kinase 4): DTC
- KDR (kinase insert domain receptor): DTC
- IGF1R (insulin like growth factor 1 receptor): DTC
- FER (FER tyrosine kinase): DTC
- STK3 (serine/threonine kinase 3): DTC
- FLT1 (fms related receptor tyrosine kinase 1): DTC
- FYN (FYN proto-oncogene, Src family tyrosine kinase): DTC
- RPS6KA3 (ribosomal protein S6 kinase A3): DTC
- MET (MET proto-oncogene, receptor tyrosine kinase): DTC
- SYK (spleen associated tyrosine kinase): DTC
- CSF1R (colony stimulating factor 1 receptor): DTC
- EML4 (EMAP like 4): JAX-CKB
- CAMK1D (calcium/calmodulin dependent protein kinase ID): DTC
- AXL (AXL receptor tyrosine kinase): DTC
- PRKAA1 (protein kinase AMP-activated catalytic subunit alpha 1): DTC
- LCK (LCK proto-oncogene, Src family tyrosine kinase): DTC
- FRK (fyn related Src family tyrosine kinase): DTC
- SLK (STE20 like kinase): DTC
- LRRK2 (leucine rich repeat kinase 2): DTC
- PRKCQ (protein kinase C theta): DTC
- CLK2 (CDC like kinase 2): DTC
- MAP4K4 (mitogen-activated protein kinase kinase kinase kinase 4): DTC
- NTRK1 (neurotrophic receptor tyrosine kinase 1): inhibitor; CGI, CIViC, ChEMBL, DTC, OncoKB, PharmGKB, TTD
- NTRK2 (neurotrophic receptor tyrosine kinase 2): inhibitor; CIViC, ChEMBL, DTC, OncoKB, PharmGKB, TTD
- PLK4 (polo like kinase 4): DTC
- LTK (leukocyte receptor tyrosine kinase): DTC
- RET (ret proto-oncogene): DTC
- FGFR3 (fibroblast growth factor receptor 3): DTC
- AURKA (aurora kinase A): DTC
- MST1R (macrophage stimulating 1 receptor): DTC
- NTRK3 (neurotrophic receptor tyrosine kinase 3): inhibitor; CIViC, ChEMBL, DTC, OncoKB, PharmGKB, TTD
- FGFR1 (fibroblast growth factor receptor 1): DTC
- JAK3 (Janus kinase 3): DTC
- TBK1 (TANK binding kinase 1): DTC
- PRKCG (protein kinase C gamma): DTC
- AURKB (aurora kinase B): DTC
- DAPK3 (death associated protein kinase 3): DTC
- ROS1 (ROS proto-oncogene 1, receptor tyrosine kinase): inhibitor; CIViC, ChEMBL, FDA, JAX-CKB, PharmGKB, TTD

Compound: ENTRECTINIB
